Gene list: hypertonic
Species: Homo sapiens
Database: Harmonizome dataset GeneRIF Biological Term Annotations
Set type: biological term
Association: gene-biological term associations from literature-supported statements describing functions of genes
Measurement: association by literature curation

Genes (36):
ELANE H2AX GSK3B IL2 PRKDC LDLR MAGEB2 MAPK1 EIF4E PCSK9 MAP2K2 SLC12A1 NUP88 SLC4A1 PLAGL1 NFAT5 SLC38A2 S100A4 PANX1 PTGS2 HSPA4 TNF MUC5AC WNK1 FXYD2
AQP2 NFKB1 MAP3K5 CYP2E1 SORD MTOR MAGEB1 MAP2K1 ADORA3 P2RY6 DDC
